Organism: Homo sapiens
Source: Harmonizome dataset GeneRIF Biological Term Annotations
Set type: biological term
Association: gene-biological term associations from literature-supported statements describing functions of genes
Measurement: association by literature curation

Genes (199):
MAG CHID1 CEP192 DDX4 VWF KDM5B NGFR TXNIP TIMM50 CCN5 CA9 IL6 TRPC1 NECTIN4 HSD3B2 BIRC5 ITPA HMGB1 NMRAL1 MMP9 VDAC1 CXCR4 SERPINE1 EIF4E BCHE
FBXO44 GLIPR1 AOC1 BMPR1A CD28 FGFR1 CAV3 CLDN5 APP PLOD3 HTRA2 GJD3 ADAM12 NPC2 PREP LGALSL TWIST1 CDT1 RAB43 EIF4EBP2 GRB2 VCP PLK4 FPR2 KIF20A
S100A9 GIMAP2 POLR2E DPP4 SIRT1 TSN ASB9 DEFB103B BCAR1 IL33 REV1 CASP3 MAD2L2 PDP2 TGFB1 SIPA1 LGALS4 PTK2 B2M CSF2RA FAIM SOD3 CCL2 NGB H2AZ1
PRKG1 ERAP2 PODXL FLT3LG BSG S100B PRCP RAB6A EPCAM HDC MYOC HAS1 CCR5 STK3 NDUFS5 IFT57 SLC6A1 SOD2 RAB14 KRT19 BID PSEN1 AMBP MMP14 RASSF5
LEP ELAVL1 EPOR SMC2 GDF5 SYT5 PPP3CA ZYX PNPT1 TFRC GARS1 CEP63 SPARC SORD GOPC CNNM2 NDUFA8 IL23A LCN1 SDF4 HLA-G PACSIN1 PDE2A MPZ COL18A1
CTSD PRPS1 GRB7 CDKN2A SMARCE1 NLRP3 TP53 PYDC1 SF1 FGF2 PDE4A RPL10 RAB30 ESR1 COL15A1 LDHA SPP1 IL4 PDE12 PIM1 DIO3 FBLN5 PDE5A EPHA1 PCBP1
CCL22 DUS2 EGFR CDK1 STK26 HP GFER OCA2 IL1RN DHFR PYCARD CD44 DPP10 LILRB2 FCGRT BAX CARD11 NDUFB7 C3 PDCD10 EIF4EBP1 RPL7A CHCHD4 IL1B RIOX1
CST3 RAB6C S100A4 REV3L SHARPIN DPT AKR1C3 CAPS CRADD OPA1 SKP1 CXCL12 CEP152 MUC1 FAF1 ENPP2 MFAP2 LGALS8 SOD1 PDP1 FLG ERBB2 LRP6 SET

Gene set: space
